adenine nucleotide transport
Arabidopsis thaliana, Gene Ontology annotations

The directed movement of adenine nucleotides, ATP, ADP, and/or AMP, into, out of or within a cell, or between cells, by means of some agent such as a transporter or pore.

Identifier: GO:0051503
Parent terms: is a purine nucleotide transport
Child terms with annotated genes: ADP transport (14); ATP transport (15); NAD transport (3); 3'-phosphoadenosine 5'-phosphosulfate transport (4); AMP transport (4)
Aspect: biological process
Evidence codes: IDA direct assay; IMP mutant phenotype

Genes annotated directly (2):
- ER-ANT1 (endoplasmic reticulum-adenine nucleotide transporter 1): acts upstream of or within, IDA PMID:18296626
- AZG2 (Xanthine/uracil permease family protein): involved in, IMP PMID:19121308

Further genes annotated to more specific terms (21):
AAC3, AT5G05310, APC2, UTR5, PM-ANT, UTR2, AAC1, NDT1, TAAC, AAC2, APC1, PNC2, APC3, AT5G59740, PNC1, ADNT1, AT1G12600, NTT1, PXN, NDT2, ATNTT2
